Organism: Homo sapiens
Source: ChEA3 tissue library, fibroblast
Content: genes co-expressed with the factor in samples of this tissue

Co-expressed genes (300):
SET, HMGB3, GABRB3, LIN28B, SINHCAF, USP44, TRIM24, RAB11FIP4, GCNT2, FUT1, FGFR2, TERF1, PLEKHH1, ESRP1, VASH2, LDHB, KLHL23, CXADR, HOOK1, F11R, SALL4, NANOG, DKC1, CRIPTO, NCBP3,
PIM2, NASP, FAM222B, ST8SIA3, IGF2BP1, STRBP, ZFP42, CECR2, TUNAR, SCNN1A, AIF1L, SNRPN, TET1, TRIM71, LIN28A, MRE11, FAM169A, L1TD1, LCK, ZNF93, CAMKV, CRIP3, CCDC88C, AOC4P, AGBL3,
JMJD1C, RP5-862P8.2, GALNT17, SACK1F, WNK3, VWA8P1, JARID2, GINS1, PAICS, VRTN, KDF1, MYCN, PROM1, NKAIN1, ADGRV1, ACVR2B, MAL2, SALL2, SEPHS1, KIF21B, PHC1, CHD7, CORO2A, VWDE, IQGAP2,
RP11-552E4.3, ARHGAP8, PCDH11X, CALN1, ADD2, HSPD1, NPM1, CKMT1A, POLR3G, JPH1, AASS, MYO5C, DEPDC1B, RBM47, GPR63, SYT6, CCNB1IP1, GRID2, XRCC5, TC2N, TDRP, POU2F1, GLDC, COBL, P2RY1,
CBX2, CD24, CENPH, ZIK1, AGPAT5, SORL1, FUBP1, SPDYE21, NLN, RP5-1158E12.2, CKMT1B, ZNF675, MSS51, DHTKD1, MTND5P29, GRK3, FHDC1, SCG3, DCP2, PHF21B, KNOP1, DNA2, EPHA1, SLC7A3, TMEM125,
HSP90AB1, ZNF121, WNK2, DENND1C, CDCA7, NSUN7, FZD3, AP1M2, IGDCC3, ABHD12B, RP11-771F20.1, TMEM14DP, ATCAY, LRATD2, RPL39L, TUBB2B, HELLS, PSIP1, BEND4, IGLON5, STK26, ADCY2, SEMA6A, EPCAM, ZNF107,
ZNF204P, PROK2, KBTBD12, RP11-3D23.1, LRRN1, SMARCE1P1, ARID3B, KLKB1, SMARCC1, CENPV, KCNQ2, CHEK1, CALB1, RP11-255H23.2, PPP2R2A, PLEKHG4B, HIC2, NR6A1, PRSS45P, ZNF43, EIF5A2, HMGB1P45, CRABP1, CNMD, CHST4,
UNC13A, INPP5F, SBK1, TMEM14B, TESMIN, SRSF7, LLGL2, PROKR1, FGFBP3, AC006335.11, CBLC, IL17RD, MAP7, RIMS4, N4BP3, PCCA, IGSF1, ZDHHC22, DSC2, ARFGEF3, JADE1, CDH3, PTCD3, PRKCQ, PRKX,
PAIP2B, ZNF678, ZNF738, PTPRZ1, VANGL2, UGT3A2, B3GAT1, TTC9, C13orf42, DSG2, PTMA, PREX2, RP11-701I24.1, IGF2BP3, TICRR, TIMM8B, ZIC2, HLA-DPB2, CRYZP1, PPAT, NUDT10, RAPGEFL1, MBTD1, PRDM14, NAA15,
MYNN, ZNF850, AC074019.2, CEBPZ, RP11-434D12.1, LRRC8B, PKIB, ABRACL, DNAAF8, EFHC2, HTR7, ZNF525, ORC1, TAFA4, RP3-342P20.2, TCERG1, CACNA1B, ENTREP1, PPP1CC, NMU, WDHD1, ARL5B, PLA2G3, CLDN6, KCNK5,
BNIP3P9, RBM41, PAWR, MTA3, ZNF195, CGNL1, RPL9P3, HSD17B13, ELAVL2, RCVRN, PAK1, FNBP1L, RASL11B, YBX2, IGSF21, TEX15, U2SURP, EIF5AP2, CHEK2, NMRK2, SLC11A1, ZNF826P, EPHX3, ZSCAN10, BICDL1,
DNMT3A, HSD11B2, CGN, GSTT4, G3BP1, HDAC2, ORC2, NELL2, GULP1, EPB41L4B, MRS2, BUB1B, PALD1, PDE7A, HCN4, NLGN4X, CDH1, AFDN, TTC19, RP11-465N4.2, RP11-313J2.1, FHIP1A, ZNF732, ANKRD18CP, CUX2

Transcription factor: MTF2 (metal response element binding transcription factor 2)
